RHBDL2 (Homo sapiens): relations recorded in MSigDB transcription factor motif sets

RHBDL2 has its expression controlled by GTF2A1; GTF2A2.